GPVI-mediated activation cascade
Homo sapiens, Harmonizome dataset Reactome Pathways 2014

Link: http://www.reactome.org/PathwayBrowser/#/R-HSA-114604
Set type: pathway

Genes (49):
PIK3R1, GAB2, PIK3CB, VAV3, VAV2, GRB2, RAC1, JAK3, AKT1, PIK3R3, CDC42, IL3, RHOG, IL3RA, PIK3R6, CSF2, PIK3CG, IL5, PLCG2, LCP2, PIK3R5, IL2RG, CSF2RB, LAT, RAC2,
FCER1G, SHC1, LCK, JAK1, CSF2RA, LYN, RHOB, GP6, AKT3, IL2, AKT2, PIK3R2, JAK2, PDPK1, RHOA, IL2RA, IL5RA, PIK3CA, PIK3CD, SYK, VAV1, FYN, PRKCZ, IL2RB
